Organism: Homo sapiens
Source: Orphanet rare diseases and associated genes

Associated genes (3):
- BCKDHA (branched chain keto acid dehydrogenase E1 subunit alpha): disease-causing germline mutation(s), PMID:20301495
- DBT (dihydrolipoamide branched chain transacylase E2): disease-causing germline mutation(s) (loss of function), PMID:20301495
- BCKDHB (branched chain keto acid dehydrogenase E1 subunit beta): disease-causing germline mutation(s) (loss of function), PMID:20301495

Disease: Classic maple syrup urine disease
Classic maple syrup urine disease (classic MSUD) is the most severe and probably common form of MSUD characterized by a maple syrup odor in the cerumen at birth, poor feeding, lethargy and focal dystonia, followed by progressive encephalopathy and central respiratory failure if untreated.
Identifier: ORPHA:268145
Parent terms: is a Maple syrup urine disease
